GO term: cell morphogenesis
Species: Drosophila melanogaster
Database: Gene Ontology annotations
Description: The developmental process in which the size or shape of a cell is generated and organized.
Identifier: GO:0000902
Synonyms: cellular morphogenesis
Parent terms: is a anatomical structure morphogenesis
Child terms with annotated genes: epithelial cell morphogenesis (32); histoblast morphogenesis (13); unidimensional cell growth (21); follicle cell of egg chamber stalk formation (11); oocyte morphogenesis (3); cell morphogenesis involved in neuron differentiation (399); cell projection morphogenesis (408); cell morphogenesis involved in Malpighian tubule morphogenesis (1)
Aspect: biological process
Further genes annotated only to more specific terms: 450
Evidence codes: IBA biological aspect of ancestor; IDA direct assay; IEA electronic annotation; IGI genetic interaction; IMP mutant phenotype; ISS sequence or structural similarity; TAS traceable author statement

Genes annotated directly (21):
- arm (armadillo): involved in, IMP PMID:15479740
- capt (capulet): involved in, IMP PMID:12975351; IBA
- CG13196 (uncharacterized protein): involved in, ISS PMID:20152178
- CG15020 (uncharacterized protein): involved in, IBA; ISS PMID:20152178
- CG17111 (uncharacterized protein): involved in, ISS PMID:20152178
- chic (chickadee): involved in, IMP PMID:12975351
- cv-c (crossveinless c): involved in, IMP PMID:18283112
- dy (dusky): involved in, IGI with m PMID:12615963; IBA
- eys (eyes shut): involved in, IMP PMID:18297055
- fry (furry): involved in, IEA; IBA
- hry (hairy): involved in, IMP PMID:12526813
- IKKepsilon (I-kappaB kinase epsilon): involved in, IMP PMID:16887350
- m (miniature): involved in, IGI with dyl PMID:12615963; IBA
- mbc (myoblast city): involved in, TAS PMID:10449347
- Mob2 (Mob2): involved in, IMP PMID:15975907
- qsm (quasimodo): involved in, ISS PMID:20152178
- scrib (scribble): involved in, IMP PMID:15611336
- shg (shotgun): involved in, IMP PMID:15479740
- Shrm (Shroom): involved in, IDA PMID:16684770; IBA
- Slik (Sterile20-like kinase): involved in, IMP PMID:18283112
- ssh (slingshot): involved in, IMP PMID:11832213

Genes annotated directly: involved in, IEA (14):
- CG17760 (uncharacterized protein)
- CG30054 (uncharacterized protein)
- cta (concertina)
- Delta (delta)
- Galphaq (G protein alpha subunit q)
- Mad (Mothers against dpp)
- N (Notch)
- Smox (Smad on X)
- wg (wingless)
- Wnt10 (Wnt oncogene analog 10)
- Wnt2 (Wnt oncogene analog 2)
- Wnt5 (Wnt oncogene analog 5)
- Wnt6 (Wnt oncogene analog 6)
- wry (weary)

Genes annotated directly: involved in, IBA (8):
CG10005, CG12814, Cyfip, cyr, dyl, Hem, pot, zye
